GO term: alpha-catenin binding
Species: Rattus norvegicus
Database: Gene Ontology annotations
Description: Binding to catenin complex alpha subunit.
Identifier: GO:0045294
Parent terms: is a protein binding
Aspect: molecular function
Evidence codes: IBA biological aspect of ancestor; IEA electronic annotation; IPI physical interaction; ISO sequence orthology

Genes annotated directly (4):
- Ctnnb1 (catenin beta 1): enables, IPI with Ctnna1 PMID:12960056; IBA; ISO
- Jup (junction plakoglobin): enables, IBA; ISO
- Ajuba (ajuba LIM protein): enables, IEA; ISO
- Vcl (vinculin): enables, IBA; ISO

Genes annotated directly: enables, ISO (8):
- Cdh1 (cadherin 1)
- Cdh2 (cadherin 2)
- Cdh24 (cadherin 24)
- Cdh26 (cadherin 26)
- Numb (NUMB, endocytic adaptor protein)
- Pkp2 (plakophilin 2)
- Pkp3 (plakophilin 3)
- Ptprt (protein tyrosine phosphatase, receptor type, T)
